GO term: positive regulation of epidermal growth factor receptor signaling pathway
Species: Mus musculus
Database: Gene Ontology annotations
Description: Any process that activates or increases the frequency, rate or extent of epidermal growth factor receptor signaling pathway activity.
Identifier: GO:0045742
Synonyms: positive regulation of EGF receptor signaling pathway; positive regulation of EGF receptor signalling pathway; positive regulation of EGFR signaling pathway; up regulation of epidermal growth factor receptor signaling pathway; up-regulation of epidermal growth factor receptor signaling pathway; upregulation of epidermal growth factor receptor signaling pathway
Parent terms: is a regulation of epidermal growth factor receptor signaling pathway; is a positive regulation of ERBB signaling pathway
Regulates: positively regulates epidermal growth factor receptor signaling pathway
Aspect: biological process
Evidence codes: IBA biological aspect of ancestor; IDA direct assay; IEA electronic annotation; IMP mutant phenotype; ISO sequence orthology; ISS sequence or structural similarity

Genes annotated directly (21):
- Adam17 (a disintegrin and metallopeptidase domain 17): acts upstream of, IMP PMID:18625725 | involved in, ISO; IEA
- Afap1l2 (actin filament associated protein 1-like 2): involved in, IBA; IEA; ISO
- Agt (angiotensinogen): involved in, ISO
- Ccdc88a (coiled coil domain containing 88A): involved in, ISS; IEA; ISO
- Dgkd (diacylglycerol kinase, delta): involved in, IMP PMID:17021016
- Esr1 (estrogen receptor 1 (alpha)): involved in, ISO
- Esr2 (estrogen receptor 2 (beta)): involved in, ISO
- Fasl (Fas ligand): involved in, ISO; IEA
- Fbxw7 (F-box and WD-40 domain protein 7): involved in, IDA PMID:20208556
- Gper1 (G protein-coupled estrogen receptor 1): involved in, IDA PMID:21673097; ISS; ISO; IEA
- Hap1 (huntingtin-associated protein 1): involved in, ISS; ISO
- Hip1 (huntingtin interacting protein 1): involved in, IBA; IEA; ISO
- Hip1r (huntingtin interacting protein 1 related): involved in, IBA; IEA; ISO
- Pde6g (phosphodiesterase 6G, cGMP-specific, rod, gamma): acts upstream of or within, IDA PMID:11502744 | involved in, IBA; IEA
- Pde6h (phosphodiesterase 6H, cGMP-specific, cone, gamma): acts upstream of or within, IDA PMID:11502744 | involved in, IBA; IEA
- Plau (plasminogen activator, urokinase): acts upstream of or within, ISO | involved in, IEA; ISO
- Sack1b (scaffolding CK1 anchoring protein B): involved in, ISS; IEA; ISO
- Shkbp1 (Sh3kbp1 binding protein 1): involved in, IMP PMID:21830225; IBA
- Sos1 (SOS Ras/Rac guanine nucleotide exchange factor 1): involved in, IEA
- Spry2 (sprouty RTK signaling antagonist 2): involved in, IMP PMID:15962011
- Tgfb1 (transforming growth factor, beta 1): acts upstream of, ISS; ISO

Genes annotated directly: involved in, IEA; ISO (9):
- Adra2a (adrenergic receptor, alpha 2a)
- Agr2 (anterior gradient 2)
- Antxr1 (anthrax toxin receptor 1)
- Cnot9 (CCR4-NOT transcription complex, subunit 9)
- Mmp9 (matrix metallopeptidase 9)
- Neu3 (neuraminidase 3)
- Plaur (plasminogen activator, urokinase receptor)
- Rala (Ras like proto-oncogene A)
- Ralb (Ras like proto-oncogene B)
